Organism: Mus musculus
Source: miEAA, miRPathDB GO Biological process mature

microRNAs (1):
- mmu-miR-2861

microRNA set: ATP metabolic process
